Organism: Homo sapiens
Source: miEAA, miRTarBase mature

microRNAs (3):
hsa-miR-103a-3p, hsa-miR-16-5p, hsa-miR-101-3p

microRNA set: KCNG3
